# Breathing Dysregulation

Organism: Homo sapiens
Source: Harmonizome dataset DisGeNET Gene-Phenotype Associations
Set type: phenotype
Association: gene-phenotype associations curated from genetic association studies
Measurement: genetic association by data aggregation from genome-wide association and other genetic association studies

Genes (12):
- KYNU (kynureninase)
- NDUFS6 (NADH:ubiquinone oxidoreductase subunit S6)
- GLDN (gliomedin)
- NACC1 (nucleus accumbens associated 1)
- MECP2 (methyl-CpG binding protein 2)
- SEPSECS (Sep (O-phosphoserine) tRNA:Sec (selenocysteine) tRNA synthase)
- CHRND (cholinergic receptor nicotinic delta subunit)
- CACNA1C (calcium voltage-gated channel subunit alpha1 C)
- PHOX2B (paired like homeobox 2B)
- TMEM67 (transmembrane protein 67)
- RET (ret proto-oncogene)
- ASCL1 (achaete-scute family bHLH transcription factor 1)

Link: https://www.disgenet.org/browser/0/1/0/C3808046
